# Chromosome 9 trisomy 9q

Organism: Homo sapiens
Source: Enrichr library Rare Diseases AutoRIF ARCHS4 Predictions
Set type: genes associated with a disease
Resource: https://amp.pharm.mssm.edu/geneshot/

Genes (200):
LGI3, VAMP2, EFHD1, TMEM151A, SYN2, GRINA, RAB5B, MBP, CAMKK2, NDRG2, ERMN, FBXL16, USF2, PLEKHH1, KCNJ10, PPP1R14A, ADAM11, ZNF358, MOG, LHPP, CARNS1, CIC, APLP1, PACSIN1, SNPH,
GRIN1, KIAA0513, HR, SPTBN4, PRKACA, DBNDD2, SEPTIN4, KIF5A, SYNGR1, NGEF, FAIM2, TOLLIP, TUBB4A, PHYHIP, HCN2, DNAJB2, KCNJ9, GJC2, SLC25A23, TMEM235, PLEKHB1, RP5-1187M17.10, IPO13, NCDN, MINK1,
DAB2IP, PKD1, MAP1A, ABR, GDI1, SNCB, GABBR1, PAQR6, KLC2, SH3GLB2, TOM1L2, CAMK2A, AGPAT3, CDK18, BIN1, TRIM8, MAPK8IP1, ATN1, SPOCK1, CLIP2, ASPNAT, S100B, TBC1D9B, CSRP1, FAM168A,
TMEM144, SBF1, CD81, CDC42BPB, PSD, CPLX2, SPRYD3, SIRPA, TMEM184B, NFIX, CEND1, HAPLN2, PLEKHM2, PNMA8B, ZBTB47, ACAP3, GNB2, NACC2, ARF3, AGAP2, SUN2, TPPP, ARHGEF25, PRNP, SNAP25,
SH3BP5L, TNK2, NDST1, THRA, ITPK1, CUEDC1, PPP2R5B, LRP10, CLSTN3, PLP1, FAM163B, ZER1, CNDP1, CAMTA2, MTURN, GPR37, TEF, STX1B, TAOK2, NRGN, HTRA1, MYRF, CALM3, GABRD, DNM1,
TSC22D4, CTIF, ABCA2, COPZ2, FA2H, IQSEC1, BRSK1, OPALIN, PRR18, CBX7, NUCB1, MTSS2, PPP2R2C, PTPA, DAAM2, TLE5, GAS2L1, CRTC1, MAP6D1, CENPB, BCL2L2, ADORA1, RAB1B, TTYH2, MAPK8IP3,
ARHGEF4, PNPLA6, PIP5K1C, WBP2, BOK, LYNX1, CNP, GAS7, DLG4, NCS1, MOBP, INF2, CPLX1, BTBD2, MAPRE3, THY1, CLPTM1, KIF1C, LMTK1, ZBTB4, IGSF8, CEP170B, FGF1, CHADL, SYN1,
RALGDS, GPRC5B, SCN1B, ZBTB7A, PTGDS, PRKAR1B, KCNH3, CERCAM, SLC17A7, PPP1R9B, ZCCHC24, CNTNAP1, DGKZ, MXD4, DNAJC5, RAP1GAP, DGCR2, MAP3K10, PACS2, SCAF1, PPP3R1, QDPR, PLXNB3, AK5, SLC22A17
